GO term: membrane protein dislocase activity
Species: Aspergillus nidulans FGSC A4
Database: Gene Ontology annotations
Description: The activity of removing a protein from a membrane, by binding to a transmembrane helical fragment of a tail-anchored protein and releasing it from the the hydrophobic region of one or both lipid bilayers. The reaction is driven by ATP hydrolysis.
Identifier: GO:0140567
Parent terms: is a protein carrier activity; is a ATP-dependent activity
Aspect: molecular function
Evidence codes: IBA biological aspect of ancestor; IEA electronic annotation

Genes annotated directly (2):
- ANIA_07047 (protein-degrading AAA family ATPase MSP1): enables, IEA
- ANIA_10367 (ion-transporting P-type ATPase SPF1): enables, IBA; IEA
